# tetraethylammonium

Organism: Homo sapiens
Source: Harmonizome dataset Guide to Pharmacology Chemical Ligands of Receptors
Set type: ligand (chemical)
Association: receptor-ligand (chemical) associations by expert curation
Measurement: association by literature curation

A quaternary ammonium ion that has formula C8H20N. (Chemical Entities of Biological Interest Ontology, CHEBI_44296)

Genes (23):
KCNC4 KCNQ5 KCNMA1 KCNQ4 KCNC2 KCNU1 KCND1 KCNA6 KCNA7 KCNQ3 KCNC1 AQP1 KCNA3 KCNA10 KCNQ2 KCNT2 KCNT1 TRPV2 KCNC3 KCNB1 KCNA1 KCNB2 KCNJ4

Link: http://www.guidetopharmacology.org/GRAC/LigandDisplayForward?ligandId=2343
